nephroma
Drosophila melanogaster, Alliance of Genome Resources disease annotations

A kidney benign neoplasm that is located in the kidney cortex.

Identifier: DOID:0080615
Synonyms: benign nephroma
Parent terms: is a kidney cortex disease; is a kidney benign neoplasm
Evidence codes: IEA electronic annotation

Associated genes (1):
- Dcr-1 (Dicer-1): implicated via orthology, IEA based on DICER1 (Hsa)
